Organism: Homo sapiens
Source: miEAA, GO Annotations indirect mature

microRNAs (550):
hsa-miR-135a-5p, hsa-miR-744-5p, hsa-miR-3202, hsa-miR-4452, hsa-miR-8075, hsa-let-7g-5p, hsa-miR-129-5p, hsa-miR-6848-5p, hsa-miR-6884-5p, hsa-miR-6808-5p, hsa-miR-4694-5p, hsa-miR-148a-5p, hsa-miR-2276-5p, hsa-miR-4717-3p, hsa-miR-19a-3p, hsa-miR-223-5p, hsa-miR-466, hsa-miR-4291, hsa-miR-5692a, hsa-miR-6500-3p, hsa-miR-4500, hsa-miR-329-3p, hsa-miR-637, hsa-miR-17-5p, hsa-miR-6765-5p,
hsa-miR-6732-5p, hsa-miR-6829-3p, hsa-miR-6890-3p, hsa-miR-4680-3p, hsa-miR-512-3p, hsa-miR-421, hsa-miR-6737-5p, hsa-miR-4258, hsa-miR-26b-5p, hsa-miR-516a-3p, hsa-miR-149-3p, hsa-miR-922, hsa-miR-1343-5p, hsa-miR-6763-5p, hsa-miR-4483, hsa-miR-5698, hsa-miR-3924, hsa-miR-186-3p, hsa-miR-942-5p, hsa-miR-520c-3p, hsa-miR-3194-5p, hsa-miR-181d-5p, hsa-miR-92a-2-5p, hsa-miR-302d-3p, hsa-miR-6730-3p,
hsa-miR-9-5p, hsa-miR-1237-3p, hsa-miR-4684-5p, hsa-miR-200c-3p, hsa-miR-4261, hsa-miR-7106-5p, hsa-miR-195-5p, hsa-miR-6726-3p, hsa-miR-6893-5p, hsa-miR-5691, hsa-miR-219a-1-3p, hsa-miR-2355-5p, hsa-miR-1293, hsa-miR-30c-2-3p, hsa-miR-520e-3p, hsa-miR-6506-5p, hsa-miR-4256, hsa-miR-6511a-5p, hsa-miR-6499-3p, hsa-miR-373-3p, hsa-miR-761, hsa-miR-135b-5p, hsa-miR-3191-3p, hsa-miR-183-3p, hsa-miR-1252-3p,
hsa-miR-6842-5p, hsa-miR-4516, hsa-miR-6833-3p, hsa-miR-6133, hsa-miR-4649-3p, hsa-miR-6878-3p, hsa-miR-302c-3p, hsa-miR-4698, hsa-miR-493-5p, hsa-miR-5196-3p, hsa-miR-382-5p, hsa-miR-7108-3p, hsa-miR-224-3p, hsa-miR-32-5p, hsa-miR-619-5p, hsa-miR-5589-5p, hsa-miR-8485, hsa-miR-4768-5p, hsa-miR-4703-3p, hsa-miR-339-5p, hsa-miR-4647, hsa-miR-7110-5p, hsa-miR-6130, hsa-miR-130b-3p, hsa-miR-4527,
hsa-miR-6782-3p, hsa-miR-4476, hsa-miR-20b-5p, hsa-miR-6780a-5p, hsa-miR-3658, hsa-miR-6812-5p, hsa-miR-125a-5p, hsa-miR-575, hsa-miR-1273h-5p, hsa-miR-1304-3p, hsa-miR-128-3p, hsa-miR-6861-5p, hsa-miR-410-3p, hsa-miR-6873-3p, hsa-miR-3179, hsa-miR-197-5p, hsa-miR-3679-3p, hsa-miR-6773-3p, hsa-miR-624-3p, hsa-miR-4638-5p, hsa-miR-6869-5p, hsa-miR-3667-3p, hsa-miR-302a-3p, hsa-miR-4295, hsa-miR-1245b-3p,
hsa-miR-1277-5p, hsa-miR-766-5p, hsa-miR-593-3p, hsa-miR-335-3p, hsa-miR-5010-3p, hsa-miR-4763-5p, hsa-miR-485-5p, hsa-miR-383-3p, hsa-miR-3126-5p, hsa-miR-370-3p, hsa-miR-4288, hsa-miR-330-5p, hsa-miR-650, hsa-miR-6769b-5p, hsa-miR-578, hsa-miR-6890-5p, hsa-miR-3190-5p, hsa-miR-5089-5p, hsa-miR-320a-3p, hsa-miR-6868-3p, hsa-miR-5690, hsa-miR-6514-3p, hsa-miR-1-3p, hsa-miR-7-5p, hsa-miR-6807-5p,
hsa-miR-522-3p, hsa-miR-4434, hsa-miR-4421, hsa-miR-3919, hsa-miR-3191-5p, hsa-miR-4662b, hsa-miR-654-3p, hsa-miR-331-3p, hsa-miR-6836-3p, hsa-miR-5703, hsa-miR-646, hsa-miR-520d-3p, hsa-miR-5187-3p, hsa-miR-4728-5p, hsa-miR-1248, hsa-miR-3934-5p, hsa-miR-376c-3p, hsa-miR-4639-3p, hsa-miR-520h, hsa-miR-4709-5p, hsa-miR-3150a-3p, hsa-miR-335-5p, hsa-miR-1251-3p, hsa-miR-24-3p, hsa-miR-3689a-3p,
hsa-miR-92a-3p, hsa-miR-4711-3p, hsa-miR-302b-3p, hsa-miR-504-3p, hsa-miR-484, hsa-miR-7162-3p, hsa-miR-6847-5p, hsa-miR-6871-3p, hsa-miR-6894-3p, hsa-miR-3714, hsa-miR-4262, hsa-miR-3940-3p, hsa-miR-146b-5p, hsa-miR-4458, hsa-miR-7155-5p, hsa-miR-429, hsa-miR-887-3p, hsa-miR-154-3p, hsa-miR-4426, hsa-miR-338-3p, hsa-miR-190a-3p, hsa-miR-382-3p, hsa-miR-4427, hsa-miR-483-5p, hsa-miR-511-3p,
hsa-miR-4731-5p, hsa-miR-30b-3p, hsa-miR-375-3p, hsa-miR-504-5p, hsa-miR-6134, hsa-miR-2467-3p, hsa-miR-98-5p, hsa-miR-6734-3p, hsa-miR-301b-3p, hsa-miR-1294, hsa-miR-6832-3p, hsa-miR-6717-5p, hsa-miR-877-5p, hsa-miR-544a, hsa-miR-143-3p, hsa-miR-555, hsa-miR-6077, hsa-miR-4430, hsa-miR-4722-5p, hsa-miR-887-5p, hsa-miR-1229-3p, hsa-miR-4676-5p, hsa-miR-5087, hsa-miR-558, hsa-miR-6805-3p,
hsa-miR-6846-5p, hsa-miR-425-3p, hsa-miR-452-5p, hsa-miR-122-5p, hsa-miR-6732-3p, hsa-miR-6819-5p, hsa-miR-526b-3p, hsa-miR-6879-3p, hsa-miR-4695-5p, hsa-miR-4652-5p, hsa-miR-6875-5p, hsa-miR-3672, hsa-miR-4664-5p, hsa-miR-4802-3p, hsa-miR-6880-5p, hsa-miR-302a-5p, hsa-miR-1229-5p, hsa-miR-374a-5p, hsa-miR-605-3p, hsa-miR-5197-3p, hsa-miR-1288-5p, hsa-miR-4670-5p, hsa-miR-4680-5p, hsa-miR-6799-5p, hsa-miR-6805-5p,
hsa-miR-651-3p, hsa-miR-200b-3p, hsa-miR-194-5p, hsa-miR-8053, hsa-miR-7977, hsa-miR-6766-5p, hsa-miR-214-3p, hsa-miR-29a-3p, hsa-miR-16-5p, hsa-let-7d-5p, hsa-miR-6790-3p, hsa-miR-6821-3p, hsa-miR-4307, hsa-miR-26a-5p, hsa-miR-181b-5p, hsa-miR-4768-3p, hsa-miR-125b-5p, hsa-miR-4510, hsa-miR-4710, hsa-miR-6844, hsa-miR-520b-3p, hsa-miR-4284, hsa-miR-3978, hsa-miR-4302, hsa-miR-608,
hsa-miR-106a-5p, hsa-miR-7154-3p, hsa-miR-3689d, hsa-miR-302e, hsa-miR-6883-5p, hsa-miR-3666, hsa-miR-6744-3p, hsa-miR-3135b, hsa-miR-186-5p, hsa-miR-6876-5p, hsa-miR-7160-5p, hsa-miR-4668-5p, hsa-miR-4422, hsa-miR-92b-3p, hsa-miR-500a-5p, hsa-miR-4712-3p, hsa-miR-3926, hsa-miR-567, hsa-miR-4774-3p, hsa-miR-6756-5p, hsa-miR-6746-5p, hsa-let-7f-5p, hsa-miR-633, hsa-miR-6878-5p, hsa-let-7b-5p,
hsa-miR-30a-5p, hsa-miR-6867-5p, hsa-miR-6825-5p, hsa-miR-4537, hsa-miR-6079, hsa-miR-297, hsa-miR-326, hsa-miR-187-3p, hsa-miR-3178, hsa-miR-1225-3p, hsa-miR-500b-3p, hsa-miR-5589-3p, hsa-let-7c-5p, hsa-miR-181b-2-3p, hsa-miR-8089, hsa-miR-4286, hsa-miR-1253, hsa-miR-4786-5p, hsa-miR-765, hsa-miR-4756-3p, hsa-miR-7112-3p, hsa-miR-548s, hsa-miR-4635, hsa-miR-6779-5p, hsa-miR-1247-3p,
hsa-let-7a-5p, hsa-miR-1266-3p, hsa-miR-146a-5p, hsa-miR-6733-3p, hsa-miR-6769a-5p, hsa-miR-215-3p, hsa-miR-3674, hsa-miR-378a-3p, hsa-miR-1249-3p, hsa-miR-4526, hsa-miR-185-5p, hsa-miR-363-5p, hsa-miR-3116, hsa-miR-495-5p, hsa-miR-4297, hsa-miR-4713-5p, hsa-miR-6748-5p, hsa-miR-155-5p, hsa-miR-6870-3p, hsa-miR-20a-5p, hsa-miR-6791-3p, hsa-miR-367-5p, hsa-miR-4420, hsa-miR-205-3p, hsa-miR-8085,
hsa-miR-526b-5p, hsa-miR-6788-5p, hsa-miR-346, hsa-miR-3612, hsa-miR-2117, hsa-miR-8065, hsa-miR-362-3p, hsa-miR-4530, hsa-miR-454-3p, hsa-miR-1249-5p, hsa-miR-662, hsa-miR-3613-3p, hsa-miR-6083, hsa-miR-3689c, hsa-miR-3907, hsa-miR-8069, hsa-miR-4495, hsa-miR-6785-5p, hsa-miR-301a-3p, hsa-miR-1207-3p, hsa-miR-4455, hsa-miR-6501-5p, hsa-miR-3175, hsa-miR-3132, hsa-miR-372-3p,
hsa-miR-574-5p, hsa-miR-4487, hsa-miR-605-5p, hsa-miR-143-5p, hsa-miR-30c-1-3p, hsa-miR-5683, hsa-miR-632, hsa-miR-6875-3p, hsa-miR-877-3p, hsa-miR-744-3p, hsa-miR-483-3p, hsa-miR-487b-3p, hsa-miR-203a-3p, hsa-miR-5699-3p, hsa-miR-6818-3p, hsa-miR-3160-3p, hsa-miR-7856-5p, hsa-miR-431-5p, hsa-miR-5693, hsa-miR-6797-5p, hsa-miR-5696, hsa-miR-940, hsa-miR-200c-5p, hsa-miR-4667-5p, hsa-miR-4257,
hsa-miR-939-5p, hsa-miR-3194-3p, hsa-miR-10b-5p, hsa-miR-603, hsa-let-7e-5p, hsa-miR-552-3p, hsa-let-7i-5p, hsa-miR-8068, hsa-miR-491-5p, hsa-miR-4672, hsa-miR-4762-3p, hsa-miR-6835-3p, hsa-miR-4701-5p, hsa-miR-4777-3p, hsa-miR-3976, hsa-miR-4433a-3p, hsa-miR-3163, hsa-miR-3665, hsa-miR-6745, hsa-miR-6851-5p, hsa-miR-4797-5p, hsa-miR-4724-5p, hsa-miR-15b-5p, hsa-miR-6719-3p, hsa-miR-221-5p,
hsa-miR-6129, hsa-miR-93-5p, hsa-miR-1910-3p, hsa-miR-6813-3p, hsa-miR-3152-5p, hsa-miR-4493, hsa-miR-6741-3p, hsa-miR-4757-5p, hsa-miR-4781-3p, hsa-miR-6731-5p, hsa-miR-4533, hsa-miR-665, hsa-miR-3942-3p, hsa-miR-455-3p, hsa-miR-4793-5p, hsa-miR-4651, hsa-miR-548c-3p, hsa-miR-4279, hsa-miR-661, hsa-miR-5093, hsa-miR-218-5p, hsa-miR-3144-5p, hsa-miR-3925-5p, hsa-miR-1307-3p, hsa-miR-618,
hsa-miR-1224-3p, hsa-miR-6810-5p, hsa-miR-130a-3p, hsa-miR-10a-5p, hsa-miR-181c-5p, hsa-miR-6893-3p, hsa-miR-31-3p, hsa-miR-6503-5p, hsa-miR-640, hsa-miR-6864-3p, hsa-miR-4477a, hsa-miR-149-5p, hsa-miR-3121-5p, hsa-miR-1304-5p, hsa-miR-4746-3p, hsa-miR-579-3p, hsa-miR-183-5p, hsa-miR-6131, hsa-miR-520a-3p, hsa-miR-3660, hsa-miR-136-3p, hsa-miR-154-5p, hsa-miR-204-5p, hsa-miR-342-5p, hsa-miR-6778-3p,
hsa-miR-34a-5p, hsa-miR-548e-5p, hsa-miR-3614-5p, hsa-miR-6809-3p, hsa-miR-361-3p, hsa-miR-18a-3p, hsa-miR-629-3p, hsa-miR-519d-3p, hsa-miR-202-3p, hsa-miR-6760-5p, hsa-miR-383-5p, hsa-miR-3929, hsa-miR-1233-3p, hsa-miR-3140-5p, hsa-miR-33a-3p, hsa-miR-6771-5p, hsa-miR-6752-5p, hsa-miR-329-5p, hsa-miR-5581-5p, hsa-miR-6894-5p, hsa-miR-181b-3p, hsa-miR-6127, hsa-miR-6747-5p, hsa-miR-532-5p, hsa-miR-320e,
hsa-miR-4789-3p, hsa-miR-656-3p, hsa-miR-3619-5p, hsa-miR-935, hsa-miR-629-5p, hsa-miR-520g-3p, hsa-miR-6747-3p, hsa-miR-423-5p, hsa-miR-4662a-3p, hsa-miR-500a-3p, hsa-miR-542-3p, hsa-miR-3165, hsa-miR-3941, hsa-miR-345-3p, hsa-let-7c-3p, hsa-miR-4276, hsa-miR-7161-3p, hsa-miR-4423-5p, hsa-miR-1183, hsa-miR-7153-5p, hsa-miR-3652, hsa-miR-377-5p, hsa-miR-3689b-3p, hsa-miR-6867-3p, hsa-miR-664b-3p,
hsa-miR-769-5p, hsa-miR-106b-5p, hsa-miR-580-5p, hsa-miR-7847-3p, hsa-miR-1827, hsa-miR-6086, hsa-miR-6895-3p, hsa-miR-221-3p, hsa-miR-6777-3p, hsa-miR-4639-5p, hsa-miR-21-5p, hsa-miR-6516-5p, hsa-miR-212-5p, hsa-miR-5011-5p, hsa-miR-6858-3p, hsa-miR-4707-3p, hsa-miR-150-5p, hsa-miR-550a-3p, hsa-miR-15a-5p, hsa-miR-17-3p, hsa-miR-181a-5p, hsa-miR-4478, hsa-miR-4700-5p, hsa-miR-4725-5p, hsa-miR-8073

microRNA set: regulation of I-kappaB kinase/NF-kappaB signaling (GO:0043122)
